NOSTRIN (Homo sapiens): relations recorded in curated interaction databases

NOSTRIN interacts with APC (IntAct/BioGRID) [PMID 20936779]; CDC42 (IntAct) [PMID 22751148]; DNM1 (IntAct) [PMID 16234328]; FGFR1 (IntAct) [PMID 22751148]; HDLBP (BioGRID) [PMID 36244648]; KDM1A (IntAct/BioGRID) [PMID 23455924]; MAGEA6 (IntAct/BioGRID) [PMID 32296183]; NOS3 (IntAct/BioGRID/HPRD) [PMID 12446846, 16234328]; PRKD2 (BioGRID) [PMID 30652415]; PRMT6 (IntAct/BioGRID) [PMID 23455924]; PSMD14 (BioGRID) [PMID 30745168]; RAC1 (IntAct) [PMID 22751148]; RAF1 (BioGRID) [PMID 36244648]; SOS1 (IntAct) [PMID 22751148]; TULP3 (IntAct/BioGRID) [PMID 23414517].
NOSTRIN is in a complex with CAV1 (CORUM) [PMID 16807357]; NOS3 (CORUM) [PMID 16807357].